ZBTB12 (zinc finger and BTB domain containing 12)
Homo sapiens, ChEA3 tissue library, skin

Content: genes co-expressed with the factor in samples of this tissue

Co-expressed genes (300):
KHSRP, FAM171A2, LLGL1, LMNB1, EFNA2, ILF3, TCF3, SMARCD1, SPINDOC, SMARCB1, CTXN1, DBN1, PRRC2A, CHERP, CARM1, TRIM28, PTBP1, RHBDL3, RAVER1, FIGNL2, MTA1, DCAF15, GANAB, MCM2, CALM3,
SSRP1, CACNG7, KIFC1, FBXL19, PBX2, HIRA, TMEM121B, KCNQ2, SF3A1, RP11-364B14.3, CBX2, U2AF2, SF3A2, HNRNPAB, PATZ1, POLD1, BRSK2, PELP1, WDR6, GDF1, PRKCSH, TIMELESS, HCFC1, CCDC177, EHMT2,
SMARCA4, LMNB2, CNOT3, CTB-50L17.10, PRMT1, CCAR2, NACC1, SRRT, DLG4, NXPH2, PARD6A, HNRNPM, BTBD17, SHD, STRN4, IGFBPL1, DKKL1, LIG1, PLPPR3, DAG1, ZC3H18, ACIN1, CELSR3, GLYR1, PODXL2,
MEX3A, EWSR1, LRRC4B, PRR36, SMO, MARCKSL1, B4GALNT4, FGFBP3, RCOR2, CHST10, SYNGAP1, MCM5, PRPF19, TEAD2, HNRNPUL1, SF1, NONO, MAPK8IP1, LPCAT1, CPSF7, RBPMS2, COL2A1, SNRNP200, ZNF48, TMEM151B,
CTC-281F24.5, BAG6, NLGN2, PPM1G, BRSK1, MAGEL2, MPP2, ANP32A, NLGN3, FAM131B, ATXN2L, SOX3, TENM3, FUS, MDC1, SYMPK, PPP5C, LSM14B, CAD, ZMYM3, PHF21B, PARP1, HNRNPL, DAGLA, NXPH1,
SALL2, PES1, MSI1, UNC119B, CBX1, IGDCC3, SETD1A, TMEM198, MDK, TMEFF1, CRMP1, RBM38, NEURL4, MAZ, CRABP1, DOT1L, MACROH2A2, VARS1, NASP, TACC3, MCM7, TUBB, RECQL4, PEG10, SNRPA,
PFAS, ANKRD63, SEMA5B, NECTIN2, IGF2BP1, PLCG1, DTX3, NRGN, WDR5, NKAIN1, STIP1, PDZD4, CRB2, H2AX, ZIC2, UBE2S, QSOX2, CAMKV, BCL2L12, SF3B2, YBX1, SCAF1, GAL3ST3, TOMM40, KHDRBS1,
USP5, LL0XNC01-240C2.1, WSCD1, SEPTIN3, MMD2, HIC2, BCL9, BAHD1, WFIKKN1, KLHL25, WBP11, UBTF, LRIG1, KLHDC3, ZNRF2P1, DHRS13, PSMD3, PTMS, GOLM1, CDCA5, ASB12, ZNF423, CERS1, NDOR1, SAFB,
TOX3, TCOF1, RBM14, SRCAP, CADM4, PAK4, AKAP1, PTOV1, VARS2, DHX37, PURG, SLC45A3, UBE2I, SCRT1, MCM4, ANKRD13B, CEP131, SART1, RPRML, ZSCAN1, ARVCF, RAC3, KLHL23, HRH3, DAZAP1,
PALM3, SGTA, DDX54, TUBB2B, LINGO1, SF3B4, APC2, HES3, TEAD4, HNRNPA1, BTBD2, CKB, DHFR, PTPRD, GPC4, KDM1A, UBA1, LAPTM4B, SOX12, LRRN1, NUCLEOLIN, MCM3, PAICS, BSG, DHX9,
INCENP, NIPSNAP1, MYH10, FGFR1, RP11-216N14.5, SENP3, TAB1, PPM1E, CHAF1A, ORC1, MCRIP2P1, ZNF653, ALDH18A1, KIF5C, NCAN, ZC3H7B, FOXP4, NCAPD2, NEUROG2, MEGF8, COL26A1, TELO2, CENPVL1, RP11-141O19.1, MCM6,
CFL1, NUP210, SLC29A1, MAP1S, SUPT16H, MAML1, GFER, CDC25A, CDK16, SPSB4, MYBL2, GPR19, DHX30, DPYSL3, PLK1, THOP1, BOD1, CHTF18, TAF6, GDI1, ADAMTS7, FLNA, RNF40, SIX5, RBM15B
